Set: TG(22:0/22:2(13Z,16Z)/22:4(7Z,10Z,13Z,16Z))
Species: Homo sapiens
Database: Harmonizome dataset HMDB Metabolites of Enzymes
Link: http://www.hmdb.ca/metabolites/HMDB46772
Set type: metabolite
Association: protein-metabolite associations by manual literature curation
Measurement: association by literature curation

Genes (34):
- APOA1 (apolipoprotein A1)
- APOA4 (apolipoprotein A4)
- APOA5 (apolipoprotein A5)
- APOB (apolipoprotein B)
- APOC3 (apolipoprotein C3)
- APOE (apolipoprotein E)
- CD36 (CD36 molecule (CD36 blood group))
- CEL (carboxyl ester lipase)
- CES1 (carboxylesterase 1)
- CETP (cholesteryl ester transfer protein)
- CPT1A (carnitine palmitoyltransferase 1A)
- CPT1B (carnitine palmitoyltransferase 1B)
- CPT2 (carnitine palmitoyltransferase 2)
- DGAT1 (diacylglycerol O-acyltransferase 1)
- DGAT2 (diacylglycerol O-acyltransferase 2)
- LIPA (lipase A, lysosomal acid type)
- LIPC (lipase C, hepatic type)
- LIPE (lipase E, hormone sensitive type)
- LIPF (lipase F, gastric type)
- LIPG (lipase G, endothelial type)
- LPL (lipoprotein lipase)
- MGLL (monoglyceride lipase)
- MOGAT1 (monoacylglycerol O-acyltransferase 1)
- MOGAT2 (monoacylglycerol O-acyltransferase 2)
- MOGAT3 (monoacylglycerol O-acyltransferase 3)
- MTTP (microsomal triglyceride transfer protein)
- P4HB (prolyl 4-hydroxylase subunit beta)
- PLB1 (phospholipase B1)
- PNLIP (pancreatic lipase)
- PNLIPRP1 (pancreatic lipase related protein 1)
- PNLIPRP2 (pancreatic lipase related protein 2 (gene/pseudogene))
- PNPLA3 (patatin like domain 3, 1-acylglycerol-3-phosphate O-acyltransferase)
- PNPLA4 (patatin like domain 4, phospholipase and triacylglycerol lipase)
- SLC27A1 (solute carrier family 27 member 1)
